microRNA set: mir-3202
Organism: Homo sapiens
Source: miEAA, miRBase Family precursor

microRNAs (2):
- hsa-mir-3202-1
- hsa-mir-3202-2
